oxidoreductase activity, acting on paired donors, with incorporation or reduction of molecular oxygen, reduced flavin or flavoprotein as one donor, and incorporation of one atom of oxygen
Candida albicans SC5314, Gene Ontology annotations

Catalysis of an oxidation-reduction (redox) reaction in which hydrogen or electrons are transferred from reduced flavin or flavoprotein and one other donor, and one atom of oxygen is incorporated into one donor.

Identifier: GO:0016712
Parent terms: is a monooxygenase activity; is a oxidoreductase activity, acting on paired donors, with incorporation or reduction of molecular oxygen
Child terms with annotated genes: heme oxygenase (decyclizing) activity (1); squalene monooxygenase activity (1); sterol 14-demethylase activity (1)
Aspect: molecular function
Evidence codes: IEA electronic annotation

Genes annotated directly: enables, IEA (5):
ALK2 ALK6 ALK8 CAALFM_C603600CA CAALFM_CR00220WA

Further genes annotated to more specific terms (3):
ERG11 ERG1 HMX1
